# MP_ABNORMAL_DNA_REPLICATION

Organism: Mus musculus
Source: MSigDB 2026.2.Mm, Mammalian Phenotype Ontology

any anomaly in the process whereby new strands of DNA are synthesized

Members (25):
Abraxas2, Atr, Bard1, Brip1, Cdkn1a, Cep290, Donson, Ercc6l, Fen1, Gins3, Lig1, Lmna, Mcm3, Mcm8, Mcm9, Ncoa4, Parp2, Paxip1, Pole4, Pura, Rel, Rtel1, Sdccag8, Sirt1, Trp53

Exact source: MP:0008057
